# histone H4K12 acetyltransferase activity

Organism: Gallus gallus
Source: Gene Ontology annotations
Aspect: molecular function
Evidence codes: IEA electronic annotation; ISS sequence or structural similarity

Catalysis of the reaction: acetyl-CoA + histone H4 L-lysine (position 12) = CoA + histone H4 N6-acetyl-L-lysine (position 12).

Genes annotated directly (3):
- ING3 (inhibitor of growth family member 3): enables, IEA
- MEAF6 (MYST/Esa1-associated factor 6): contributes to, ISS
- KAT6A (lysine acetyltransferase 6A): enables, IEA

Genes annotated directly: contributes to, IEA (5):
BRD1, BRPF1, BRPF3, ING4, JADE1

Identifier: GO:0043997
Synonyms: histone acetylase activity (H4-K12 specific); histone acetyltransferase activity (H4-K12 specific); histone H4-K12 acetyltransferase activity; histone lysine N-acetyltransferase activity (H4-K12 specific)
Parent terms: is a histone H4 acetyltransferase activity
